Organism: Bos taurus
Source: Gene Ontology annotations
Aspect: cellular component
Evidence codes: IEA electronic annotation

Genes annotated directly (3):
- CCIN (calicin): located in, IEA
- CYLC1 (cylicin 1): located in, IEA
- SPAG6: located in, IEA

GO term: sperm glycocalyx
The carbohydrate rich layer at the outermost periphery of a sperm cell.
Identifier: GO:0120238
Parent terms: is a glycocalyx
